# activator ecdysone receptor complex

Organism: Drosophila melanogaster
Source: Gene Ontology annotations
Aspect: cellular component
Evidence codes: IBA biological aspect of ancestor; IDA direct assay

A protein complex consisting of a heterodimer of Ecdysone receptor (EcR) and ultraspiracle (usp) bound to the ligand ecdysone, which activates transcription of target genes.

Genes annotated directly (2):
- EcR (Ecdysone receptor): part of, IDA PMID:7882975
- usp (ultraspiracle): part of, IDA PMID:7882975; IBA

Identifier: GO:0008232
Parent terms: is a ecdysone receptor holocomplex
